Organism: Mus musculus
Source: Rat Genome Database disease ontology annotations
Evidence codes: IMP mutant phenotype; ISO sequence orthology

Genes annotated directly (2):
- Ca5a: ISO from OMIM; ISO from ClinVar PMID:24530203
- Cps1 (carbamoyl-phosphate synthetase 1): treatment, IMP PMID:29801986

Disease: CARBONIC ANHYDRASE VA DEFICIENCY, HYPERAMMONEMIA DUE TO
Carbonic anhydrase VA deficiency (CA5AD) is an autosomal recessive inborn error of metabolism characterized clinically by acute onset of encephalopathy in infancy or early childhood. Biochemical evaluation shows multiple metabolic abnormalities, including metabolic acidosis and respiratory alkalosis. Other abnormalities include hypoglycemia, increased serum lactate and alanine, and evidence of impaired provision of bicarbonate to essential mitochondrial enzymes. Apart from episodic acute events in early childhood, the disorder shows a relatively benign course. Treatment with carglumic acid can result in neurologic improvement. CA5AD is caused by homozygous mutation in the CA5A gene on chromosome 16q24. (OMIM)
Identifier: DOID:9002957
Synonyms: CA5AD; CA5A-RELATED CONDITION; CARBONIC ANHYDRASE VA DEFICIENCY; HYPERAMMONEMIC ENCEPHALOPATHY DUE TO CARBONIC ANHYDRASE VA DEFICIENCY
Parent terms: is a inherited metabolic disorder; is a Hyperammonemia
